thiamine diphosphate biosynthetic process
Macaca mulatta, Gene Ontology annotations

The chemical reactions and pathways resulting in the formation of thiamine diphosphate, a derivative of thiamine (vitamin B1) which acts as a coenzyme in a range of processes including the Krebs cycle.

Identifier: GO:0009229
Synonyms: thiamin diphosphate biosynthetic process; thiamin pyrophosphate biosynthesis; thiamin pyrophosphate biosynthetic process; thiamine diphosphate anabolism; thiamine diphosphate biosynthesis; thiamine diphosphate formation
Parent terms: is a thiamine diphosphate metabolic process; is a thiamine-containing compound biosynthetic process; is a organophosphate biosynthetic process
Aspect: biological process
Evidence codes: IBA biological aspect of ancestor; IEA electronic annotation

Genes annotated directly (1):
- TPK1 (thiamin pyrophosphokinase 1): involved in, IBA; IEA

Genes annotated directly: involved in, IEA (4):
- SLC19A2 (solute carrier family 19 member 2)
- SLC19A3 (solute carrier family 19 member 3)
- SLC25A19 (solute carrier family 25 member 19)
- THTPA (thiamine triphosphatase)
